# Bladder-bladder Urothelial Cell

Organism: Homo sapiens
Source: Enrichr library Tabula Sapiens
Set type: marker genes of a cell type
Resource: https://tabula-sapiens-portal.ds.czbiohub.org/

Genes (100):
- ACTG1 (actin gamma 1)
- ADIRF (adipogenesis regulatory factor)
- AREG (amphiregulin)
- B2M (beta-2-microglobulin)
- BTG2 (BTG anti-proliferation factor 2)
- CLDN4 (claudin 4)
- CSTB (cystatin B)
- DHRS2 (dehydrogenase/reductase 2)
- EEF1A1 (eukaryotic translation elongation factor 1 alpha 1)
- EIF1 (eukaryotic translation initiation factor 1)
- FAU (FAU ubiquitin like and ribosomal protein S30 fusion)
- FTH1 (ferritin heavy chain 1)
- FTL (ferritin light chain)
- GAPDH (glyceraldehyde-3-phosphate dehydrogenase)
- GDF15 (growth differentiation factor 15)
- GSTP1 (glutathione S-transferase pi 1)
- H3-3B (H3.3 histone B)
- KRT13 (keratin 13)
- KRT17 (keratin 17)
- KRT18 (keratin 18)
- KRT19 (keratin 19)
- LCN2 (lipocalin 2)
- MT-ATP6 (mitochondrially encoded ATP synthase 6)
- MT-CO1 (mitochondrially encoded cytochrome c oxidase I)
- MT-CO2 (mitochondrially encoded cytochrome c oxidase II)
- MT-CO3 (mitochondrially encoded cytochrome c oxidase III)
- MT-CYB (mitochondrially encoded cytochrome b)
- MT-ND1 (mitochondrially encoded NADH dehydrogenase 1)
- MT-ND2 (mitochondrially encoded NADH dehydrogenase 2)
- MT-ND3 (mitochondrially encoded NADH dehydrogenase 3)
- MT-ND4 (mitochondrially encoded NADH dehydrogenase 4)
- MT-ND4L (mitochondrially encoded NADH 4L dehydrogenase)
- MT-ND5 (mitochondrially encoded NADH dehydrogenase 5)
- NACA (nascent polypeptide associated complex subunit alpha)
- PSCA (prostate stem cell antigen)
- PTMA (prothymosin alpha)
- RACK1 (receptor for activated C kinase 1)
- RPL10A (ribosomal protein L10a)
- RPL11 (ribosomal protein L11)
- RPL12 (ribosomal protein L12)
- RPL13A (ribosomal protein L13a)
- RPL14 (ribosomal protein L14)
- RPL15 (ribosomal protein L15)
- RPL18 (ribosomal protein L18)
- RPL18A (ribosomal protein L18a)
- RPL19 (ribosomal protein L19)
- RPL21 (ribosomal protein L21)
- RPL23A (ribosomal protein L23a)
- RPL28 (ribosomal protein L28)
- RPL29 (ribosomal protein L29)
- RPL3 (ribosomal protein L3)
- RPL30 (ribosomal protein L30)
- RPL32 (ribosomal protein L32)
- RPL34 (ribosomal protein L34)
- RPL35A (ribosomal protein L35a)
- RPL36 (ribosomal protein L36)
- RPL37 (ribosomal protein L37)
- RPL37A (ribosomal protein L37a)
- RPL39 (ribosomal protein L39)
- RPL41 (ribosomal protein L41)
- RPL5 (ribosomal protein L5)
- RPL6 (ribosomal protein L6)
- RPL7A (ribosomal protein L7a)
- RPL8 (ribosomal protein L8)
- RPL9 (ribosomal protein L9)
- RPLP1 (ribosomal protein lateral stalk subunit P1)
- RPLP2 (ribosomal protein lateral stalk subunit P2)
- RPS11 (ribosomal protein S11)
- RPS13 (ribosomal protein S13)
- RPS14 (ribosomal protein S14)
- RPS15 (ribosomal protein S15)
- RPS15A (ribosomal protein S15a)
- RPS16 (ribosomal protein S16)
- RPS18 (ribosomal protein S18)
- RPS19 (ribosomal protein S19)
- RPS2 (ribosomal protein S2)
- RPS21 (ribosomal protein S21)
- RPS23 (ribosomal protein S23)
- RPS24 (ribosomal protein S24)
- RPS27 (ribosomal protein S27)
- RPS27A (ribosomal protein S27a)
- RPS28 (ribosomal protein S28)
- RPS29 (ribosomal protein S29)
- RPS3 (ribosomal protein S3)
- RPS3A (ribosomal protein S3A)
- RPS4X (ribosomal protein S4 X-linked)
- RPS5 (ribosomal protein S5)
- RPS6 (ribosomal protein S6)
- RPS7 (ribosomal protein S7)
- RPS8 (ribosomal protein S8)
- RPS9 (ribosomal protein S9)
- RPSA (ribosomal protein SA)
- S100A11 (S100 calcium binding protein A11)
- S100A6 (S100 calcium binding protein A6)
- S100P (S100 calcium binding protein P)
- SNCG (synuclein gamma)
- SPINK1 (serine peptidase inhibitor Kazal type 1)
- TACSTD2 (tumor associated calcium signal transducer 2)
- TMSB4X (thymosin beta 4 X-linked)
- TPT1 (tumor protein, translationally-controlled 1)
